protein-tyrosine sulfotransferase activity
Mus musculus, Gene Ontology annotations

Catalysis of the reaction: 3'-phosphoadenosine 5'-phosphosulfate + protein tyrosine = adenosine 3',5'-bisphosphate + protein tyrosine-O-sulfate.

Identifier: GO:0008476
Synonyms: protein-tyrosine sulphotransferase activity
Parent terms: is a sulfotransferase activity; is a catalytic activity, acting on a protein
Aspect: molecular function
Evidence codes: IBA biological aspect of ancestor; IDA direct assay; IEA electronic annotation; IMP mutant phenotype; ISO sequence orthology; ISS sequence or structural similarity

Genes annotated directly (2):
- Tpst1 (protein-tyrosine sulfotransferase 1): enables, IMP (occurs in sperm) PMID:17046811; IMP (occurs in epididymis) PMID:17046811; IDA PMID:9501187; IDA (part of peptidyl-tyrosine sulfation) PMID:9501187; 3 more
- Tpst2 (protein-tyrosine sulfotransferase 2): enables, IMP (occurs in sperm) PMID:17046811; IMP (occurs in epididymis) PMID:17046811; IDA (part of peptidyl-tyrosine sulfation) PMID:9733778; IEA; 3 more
